arginyltransferase activity (GO:0004057)
Homo sapiens, miEAA, GO Annotations indirect mature

microRNAs (3):
- hsa-let-7b-5p
- hsa-miR-130b-3p
- hsa-miR-335-5p
